heart ventricle wall
Mus musculus, Alliance of Genome Resources curated wild-type expression

Identifier: EMAPA:36893
Parent terms: part of heart ventricle
Aspect: anatomical structure

Genes expressed here (14):
- Kit (Kit proto-oncogene receptor tyrosine kinase): (TS22, immunohistochemistry) PMID:26438843
- Wt1 (WT1 transcription factor): (TS21, RNA in situ) PMID:22546693; (TS19, RNA in situ) PMID:22546693; 1 more
- Trpv1 (transient receptor potential cation channel, subfamily V, member 1): (TS28, immunohistochemistry) PMID:16142452
- Mycn (Mycn proto-oncogene, bHLH transcription factor): (TS21, RNA in situ) PMID:7655079
- Mid2 (midline 2): (TS22, RNA in situ) PMID:10400986
- Ptprk (protein tyrosine phosphatase receptor type K): (TS20, RNA in situ) PMID:9510027
- Tac1 (tachykinin 1): (TS28, immunohistochemistry) PMID:16142452
- Col15a1 (collagen, type XV, alpha 1): (TS24, immunohistochemistry) PMID:11827796
- Bax (BCL2-associated X protein): (TS20, immunohistochemistry) PMID:10486519
- En1 (engrailed 1): (TS23, immunohistochemistry) PMID:19940436
- Bcl2 (B cell leukemia/lymphoma 2): (TS20, immunohistochemistry) PMID:10486519
- Dgkq (diacylglycerol kinase, theta): (TS26, immunohistochemistry) PMID:24079595
- Chrd (chordin): (TS21, RNA in situ) PMID:10767089
- Ep300 (E1A binding protein p300): (TS22, immunohistochemistry) PMID:19272189; (TS19, immunohistochemistry) PMID:19272189; 1 more
